tear secretion
Gallus gallus, Gene Ontology annotations

The regulated release of the aqueous layer of the tear film from the lacrimal glands. Tears are the liquid product of a process of lacrimation to clean and lubricate the eyes. Tear fluid contains water, mucin, lipids, lysozyme, lactoferrin, lipocalin, lacritin, immunoglobulins, glucose, urea, sodium, and potassium.

Identifier: GO:0070075
Parent terms: is a body fluid secretion; is a secretion by tissue
Aspect: biological process
Evidence codes: IEA electronic annotation

Genes annotated directly (2):
- FGF10 (fibroblast growth factor 10): involved in, IEA
- PRICKLE1 (prickle planar cell polarity protein 1): involved in, IEA
